Organism: Homo sapiens
Source: miEAA, miRPathDB GO Biological process mature

microRNAs (27):
- hsa-miR-378a-3p
- hsa-miR-34a-5p
- hsa-miR-423-3p
- hsa-miR-1296-5p
- hsa-miR-1-3p
- hsa-miR-16-5p
- hsa-miR-649
- hsa-miR-324-3p
- hsa-miR-4664-5p
- hsa-miR-376a-2-5p
- hsa-miR-484
- hsa-let-7b-5p
- hsa-miR-92a-3p
- hsa-miR-18a-3p
- hsa-miR-877-5p
- hsa-miR-342-5p
- hsa-miR-615-3p
- hsa-miR-186-5p
- hsa-miR-378c
- hsa-miR-378b
- hsa-miR-877-3p
- hsa-miR-149-5p
- hsa-miR-193b-3p
- hsa-miR-548n
- hsa-miR-422a
- hsa-miR-324-5p
- hsa-miR-548ac

microRNA set: mRNA splicing via spliceosome
